# Rab geranylgeranyltransferase activity

Organism: Rattus norvegicus
Source: Gene Ontology annotations
Aspect: molecular function
Evidence codes: IBA biological aspect of ancestor; IDA direct assay; IEA electronic annotation; ISO sequence orthology

Catalysis of the reaction: 2 geranylgeranyl diphosphate + protein-cysteine = 2 S-geranylgeranyl-protein + 2 diphosphate. This reaction is the formation of two thioether linkages between the C-1 atom of the geranylgeranyl groups and two cysteine residues within the terminal sequence motifs XXCC, XCXC or CCXX. Known substrates include Ras-related GTPases of a single family and the Rab family.

Genes annotated directly (4):
- Fnta (farnesyltransferase, CAAX box, subunit alpha): enables, ISO
- Ptar1 (protein prenyltransferase alpha subunit repeat containing 1): contributes to, IBA
- Rabggta (Rab geranylgeranyltransferase subunit alpha): contributes to, ISO | enables, IDA PMID:18756270; IDA PMID:8505342; IEA; ISO
- Rabggtb (Rab geranylgeranyltransferase subunit beta): contributes to, ISO | enables, IDA PMID:18756270; IDA PMID:8505342; IEA

Complexes and other annotated entities (1):
- Protein geranylgeranyltransferase type II complex: enables, IDA PMID:18399557

Identifier: GO:0004663
Synonyms: geranylgeranyl-diphosphate,geranylgeranyl-diphosphate:protein-cysteine geranyltransferase activity; GGTase-II activity; GGTaseII activity; protein geranylgeranyltransferase type II activity; Rab-protein geranylgeranyltransferase activity; RabGGTase activity
Parent terms: is a protein geranylgeranyltransferase activity
